Factor: HNF1A (HNF1 homeobox A)
Species: Homo sapiens
Database: ChIP-Atlas target genes
Method: ChIP-seq peaks within 1 kb of the transcription start site, averaged over public experiments; at most 1,000 genes are listed

Genes ranked by mean peak score (1000):
GPR39, MTRNR2L2, PRRT1B, FGA, SGK2, RETSAT, GOLT1A, FGFR4, MTRNR2L8, ANKS4B, ERLN, HAVCR1, NRL, DCAF11, HOXA3, ZC3H7A, CX3CL1, LYRM1, DCUN1D3, SPINK1, SMAD7, GLTPD2, ARHGEF10L, PCSK9, SEL1L,
MST1L, FABP1, SRI, GRB7, GAL3ST1, KLB, GLIS2, F2, HNF4G, ACSM3, SH3TC1, SLC4A2, C8A, PRODH2, SVIL, APOH, SERPINA1, HNF4A, DDC, ELF3, MSH5, ARHGAP24, ZNF44, SHH, SERPINA10,
ANGPTL8, TMED6, GCNT3, COQ10B, KLHDC7A, PHLDB2, PNN, TMEM86B, NPC1L1, CMC2, SRC, KIFC3, MAP2K6, MIA2, RFESD, APOM, NPAS4, SLC37A4, FBXO17, RAB4A, SEMA4G, IGFBP1, CA5A, UEVLD, RBMS1,
DCDC2, TMEM72, SP3, DMTN, SERPINA7, PAK4, UPP1, DRC7, TLE4, ELF1, AKR1C4, PLPPR1, TANK, RASSF7, LMNTD2, CPB2, ZNHIT1, PLOD3, MRPL15, LMO7, BCAR1, GAS2, EVA1B, SLC2A4RG, ZNF823,
ADCY6, CUEDC1, PCK1, PCBD1, AMN, SLC51B, SLMAP, GJB1, NAALADL1, RGPD2, RGPD1, ZNF700, SASH1, AGT, BKGD, DUSP6, ZNF799, RTN4, EPB41L5, UGT2B7, UGT2B10, TMPPE, GLB1, SLC22A11, C5,
SLC25A45, C4BPA, XKR7, HGFAC, EEF1A1, IQSEC3, CDHR2, ARHGEF28, HSD17B2, ADH6, AGRN, BAIAP2L2, ZNF441, TLCD1, YPEL2, ANPEP, KIF12, RTKN, PAQR9, SLC5A9, DPP4, AGFG2, CYB5A, G6PC1, HYAL1,
WBP4, ZNF69, CEP170B, STON2, RPH3AL, A1CF, PLXNB1, UGT2B4, KCNMB3, TCEA3, CRB3, FGL1, NEURL3, RALGPS2, RFC1, EXOC3L4, CBS, CDH16, PLEKHG7, PRR15L, GATAD2B, SERPINF2, GRAMD1A, GALM, FTCD,
SLC17A1, CDC42EP4, FOXA2, CCR6, FCSK, GARS1, SPON2, TTR, SLC45A4, F11, LEAP2, SERPINA4, APOA2, HNMT, DNMBP, TTC39C, PPFIBP2, PROC, STAT3, LOC102724951, LOC102724843, LOC102724219, LOC389831, ABCC2, TM4SF4,
LIN7A, SLC39A5, SERPINA6, CAPG, MMAA, FRK, RAB33B, IL4R, ST6GAL1, PKHD1, RBM47, MTMR11, IBTK, CDH12, CREB3L2, APOB, HPN, AHSG, GCKR, ARSL, PRR5, VWA5B2, SMLR1, IDH2, TNRC18,
C1orf226, STXBP4, COX11, VPS53, MTF2, GTF2H4, FAAP20, PRR5-ARHGAP8, CCDC198, IRF9, NEURL2, CTSA, ABLIM1, SCOC, STX16, MED23, FAM107B, H2BC4, H2AC6, RAI14, ALB, RAB3IP, RHBDD1, IRS1, SP5,
CNKSR3, MIOS, FCGRT, SFTA2, ABCC6, UGT2A3, TF, SLC7A9, ZBTB38, ERRFI1, MAP1LC3B, FBXO31, RPS7, NAT8, CLCF1, WASHC2C, HEXA, LRRC31, RNF111, PLA1A, COBLL1, AFM, SORBS2, USP53, H4C12,
BCO1, IPO4, DCAF5, PTP4A1, PEX3, ADAT2, RNF186, SYBU, DSP, INSM2, SLC23A1, TINAG, GGT1, AIG1, RBP4, HEATR5A, UNC93A, KRCC1, ACSM2B, CASC3, IL33, NME1-NME2, NME1, RABGGTA, ETV4,
MRPL34, LRRC59, PAX4, MNX1, CPN1, MCCD1, LAMP1, RMND1, DCPH1, SMTNL2, ARSB, TRIB1, RCL1, CELSR3, NAA60, INTS12, GSTCD, HTR5A, BDH1, RAB37, DCP1A, WDR74, NUF2, SF3B6, FAM228B,
TMEM9, THUMPD1, PPP4R3B, PPP2R5C, METTL9, ECHDC1, MOB4, SNRPB2, POLR3E, JAML, VTA1, NMBR, FZD5, MICU1, AFP, MKLN1, ZNF385B, CDK5RAP1, PRMT5, MRPS23, HSPE1-MOB4, HSPE1, HSPD1, DBI, C2orf76,
PIK3R1, AMBP, NDUFAF5, ESF1, LPP, TRIP4, CPLX2, RSPH14, RAB5IF, COPS7B, RPL37, PKP4, NUP153, VPS33A, HRG, SNX17, MTIF2, EIF2B4, SNRPB, NFAT5, RANBP3, ISOC2, CSTF1, AURKA, PLEKHM3,
RPL27, EGR1, SCFD1, CWC25, MRPL44, ACSM2A, NR0B2, ZNF337, VSIG10L2, PDE4D, UBE2Q1, H4C3, SLC44A1, GTF3C3, SLC17A2, RNF43, FOXN2, USPL1, SF3A3, HMGB1, EIF4A3, ATL2, ARHGEF7, KIAA1217, WASHC2A,
KCNIP4, PIKFYVE, C19orf53, INO80B, CHGB, NHLRC1, H4C11, FLOT1, PLEKHG3, CLUH, SH2D4A, MAB21L3, FRA10AC1, CCNL1, TMEM242, FOXP1, ZNF329, RWDD1, NOL7, GTF2H2C, ABT1, HECTD1, SAMD4A, CNTRL, NSFL1C,
PSMF1, NHSL1, A2M, GTF2H2C_2, ZNF443, COA3, H2BC14, H2AC14, PRM1, WWP2, GLRA1, SMARCD2, HAAO, TMEM101, TTI2, TACO1, VWA7, USP3, SLX1B, SLX1A, CCDC88A, BOLA2B, BOLA2, OLFM1, RTF2,
C3, HUS1, CENPBD1P, RAB2B, MFF, DSTYK, CYP3A5, PKLR, DTD2, STAT1, LYZ, OPA1, CPPED1, RBM28, SPP1, C1orf116, PGC, EMC8, TRIM74, ART4, H3C2, TMEM186, PMM2, FAM227B, DTWD1,
NOL11, RANBP2, ZGPAT, ARFRP1, USP43, NR1H4, FASTKD1, ASPA, KCTD5, ALG10B, HEXIM2, ATXN7, MMUT, EIF2D, CENPQ, DHRS13, UCKL1, SLC24A1, SERPINA11, INTS14, N4BP2L1, DPY19L4, AP3S2, SLC7A6OS, SLC10A2,
PRMT7, PSMD3, RMDN2, RPS3A, TBPL1, MRPS31, KANSL3, TOX4, GTF2H3, EIF2B1, WDR36, TIGD1, EIF4E2, MTRNR2L9, ZBTB45, POLDIP3, L1CAM, MCOLN1, HKDC1, COPS8, WTAP, TMEM230, SOD2, POLR1H, TXNIP,
CBFA2T2, RAB5B, PTK2B, LRIG1, ACSL5, LIPC, ZNF124, SKA1, SHANK2, ZSCAN30, SNRPE, SMIM24, KDM1A, LRATD2, LRRC37A3, IFT38, GORASP2, SLC30A6, QPRT, G6PC3, CDK6, CYCS, CTNNB1, STEAP2, MCRS1,
NEK2, COX16, SLC25A13, ZNF165, FGG, RPL22, MITD1, DPP9, PRPF6, DRG2, DDX18, TRMT61B, TOR1AIP1, TBL1X, MAZ, RPL31, GPR146, PABPN1, B3GNT2, ANGPTL3, SSNA1, DIP2C-AS1, ANAPC2, SURF6, CCN2,
CCDC107, SSBP1, SLCO5A1, CD81, LONP2, LDAH, HABP2, COPS4, ABCC11, AARS2, SEC23A, SLC17A3, PSMC3, NCOA3, FOXJ3, NAGPA, THADA, RBSN, ARL6IP1, GRB14, H4C15, H4C14, KPNB1, KLF11, ATIC,
DIAPH1, SLC25A21, DKK1, RPL38, FTSJ1, CLEC16A, BARHL1, SRP68, RRP8, ILK, EFTUD2, DNAAF19, TBC1D19, PSMA1, NFE2L2, USP36, ZNF341, RBM45, DDX1, TXNDC11, SOS1, SELENOP, TRAK2, STRADB, AGMAT,
SYMPK, MANSC1, FOXA3, MRPL53, MAP3K2, SH2B1, TVP23B, HEXB, RPS15A, MNAT1, IDH3B, ATP5MC2, NFKBIZ, FAM43B, EDEM2, DYNLT2, ERMARD, USP30, ZMYND8, SPTSSB, GMCL1, LOC112694756, CLCN5, USP32, AHCY,
ZNF721, PIGG, GCFC2, BRMS1L, TM9SF1, MTRNR2L10, TBXAS1, FXYD2, PHF1, TATDN3, NSL1, RBBP5, KIF16B, C4B_2, C4B, EPHA10, ZNF292, UCHL5, RO60, KDM3A, KBTBD6, HOXD1, ACTR3, ZC3H6, ZBED3,
CFAP20, ANKDD1B, CYREN, SLF2, LARP1, BCL2L2-PABPN1, BCL2L2, SEPTIN9, PKIG, ATRN, NRSN2, SULT1A4, SULT1A3, MDC1, CRLS1, CCAR2, AIFM2, TMA16, PHLDB1, HEMK2, BANP, FITM2, STK4, RPL5, LOC110384692,
C4A, DHX8, YARS1, S100PBP, NUDCD1, PRDX1, LGR5, CDH17, STX18, TTC31, UNC5CL, SIK2, NDUFS3, KBTBD4, CFAP221, SLC25A36, GLUD1, NUP54, SNX5, MGME1, MDP1, ZNF438, FAN1, SRSF1, MRPL45,
HMGN4, WDR45B, MRPL40, HIRA, ASXL1, CCL20, UGGT1, SECISBP2L, EEIG1, BIRC5, TPRKB, MYH7B, GSS, TOB2, TGFBR2, RRN3, DORIP1, ZC3H15, TJP2, ST3GAL2, HDAC4, SPDYE14, SPDYE10, ETFDH, C4orf46,
PMS2, NTSR2, NFILZ, COMMD4, AIMP2, TEFM, EXD2, SPNS1, PPIL4, ATR, MRPS15, PTPRG, TINF2, GTF2H2, NAALADL2, LRRFIP2, GOSR2, EXOC2, HAL, TBL3, SF3B5, ANKRD36C, TRMT6, MCM8, DHDDS,
CLIC1, UBR2, TMEM208, FBXL9P, ZNG1A, CDK12, RIMOC1, BOLA2-SMG1P6, NDUFS7, GOT2, MRPL38, COX7A2, SCAF11, GINS1, DNAJC2, SRP54, NUP107, MRM3, GLOD4, FAM168B, CDC73, TSN, SCAND1, PRKAB2, PARP2,
CHD1L, ZNF76, TRIAP1, ALG10, PALB2, NDUFAF1, DCTN5, DNAAF9, RIF1, PPP6R1, PLOD2, NGDN, ZC3H10, RIMBP3C, RIMBP3B, UGDH, ITGB5, HNF1A, FRG1, SEC22B, PPP1R3C, LAMTOR5, HEBP2, SRCAP, MRPL12,
LOC730183, EPM2A, VIRMA, KCNJ16, ZER1, NKD1, RGS3, CDIPT, TXNDC9, RIMBP3, KATNA1, EIF5B, SPOP, TOP3B, DRAP1, C11orf68, SMG1, KDM8, PTPRS, PPM1H, DHRS4L2, SDR39U1, DR1, RSPH3, RAD54L2,
GNE, ZNF189, MRPL50, MAGOH, MRPS18C, HELQ, PCBP2, C9orf72, PUM2, ENO1, HINT3, BMS1, PHF12, DDX46, RNASEH1, PET117, KIF3B, KAT14, ATXN1L, FNTA, ZNF652, POLG, DNAJC11, VPS50, PARK7,
HEPACAM2, GSPT1, PES1, DDX19A, CDC14B, ZHX3, TUFM, LDHA, PAFAH2, NUS1, WDR11, RBL1, LOC388282, BIRC6, MARCHF7, CHMP4B, AGK, SEC14L1, RPS13, ANKRD36, PTPN4, PLD6, NAT10, DZANK1, SERPINF1,
CCDC174, ZNF184, ZSWIM7, TTC19, ARL14EP, AP5S1, MTCL3, BRF2, SLC35F5, SLC33A1, MARCHF8, CYTH1, ALG1, DLC1, COG3, AAR2, TBX3, PCNA, OIP5, NUSAP1, TM4SF1, RTEL1, FASTKD4, HNRNPD, COQ9,
CIAPIN1, SLC35A3, PPP4R3A, LEMD2, EIF2B3, TSSC4, PPIP5K2, GIN1, TNS1, TNRC6B, LRRC75B, EFNA1, RAB18, CHD8, STAU1, MBIP, BCAR3, ATXN2L, NUBP1, F7, EFCAB13, PRRG2, NOSIP, ZNRF3, KYNU,
HSD17B11, GRN, DCAF10, CCDC92B, AATF, SPINK13, SELENOK, RHBG, RUSF1, TRMO, E2F6, AJUBA, SAR1B, ZNF286A, UBFD1, SRRM3, REXO5, POLR2C, MRPL39, ERI2, EARS2, KLHL12, ID1, GPN1, CCDC121,
TMBIM6, RNMT, MIMS1, ZKSCAN2, PHF3, LIN54, GRK5, DUS2, DDX28, CLTC, SOAT2, PSMC4, MRPL21, MAF, IGHMBP2, ENOSF1, ITFG2, FOXQ1, WDR35, GPT2, COASY, CCDC59, TM4SF5, TFPT, PRPF31
